# myocardial infarction

Organism: Homo sapiens
Source: Harmonizome dataset GWASdb SNP-Phenotype Associations
Set type: phenotype
Association: gene-phenotype associations by manual GWAS curation
Measurement: genetic association by data aggregation from genome-wide association and other genetic association studies

Xref MGI. (Human Disease Ontology, DOID_5844)

Genes (437):
ICAM1 ICAM5 HPR ABO S1PR2 MRPL4 CDKN2B-AS1 AGXT2 DDAH1 ICAM3 PSMA4 PLA2G3 DNAJC21 PIGQ NVL ZC3H3 DNAJC6 PDE4A LRPAP1 BTN2A1 PSMB4 JPH3 CUL9 VOPP1 CCT2
NCOR2 TRDMT1 PLPP3 SH2B3 OSGIN1 LARGE2 RAVER1 TCF25 CST2 CXCL12 LTBP2 ZC3HC1 BRIX1 CPLX2 ATXN2 IVD UHRF1 COL4A2 LZTR1 TAF4 TSPAN9 DIDO1 RELA SPTBN4 RAD1
TRAPPC9 CDC37 ALDH1L1 SBF1 ERGIC1 SORCS2 ITPK1 NUP210 FUT7 ACSS1 ARVCF TFF1 TTC23L EMC8 MARCHF10 IRF5 CLEC16A MCCC2 IL33R ILF3 COL13A1 PTPRN2 EIF2AK1 SPTBN5 PML
ADAMTS7 TCF21 ABCC1 HECTD4 LAMA3 WNK2 CP LPA SLC7A8 SMARCA4 HHIPL1 SLC25A45 MAPKAP1 SYDE2 PTPN11 BCL10 BRAP MIA3 PHACTR1 CNNM2 WDR12 SMG6 BIN1 TYK2 TP73
SLC24A5 PITRM1 PNPLA3 GPR160 ANKS1A UBE2Z NDST1 MRAS C1orf52 RGS12 SEPTIN9 UGGT2 ATL1 LOC646626 SIRPA MIAT C1GALT1 ITIH3 COL24A1 WDR36 ERBB4 PEBP4 SNX29 CISD2 HAVCR2
PCNX2 SPEF2 TMPRSS4 RNF103-CHMP3 SUSD1 SLC10A7 SULF2 ADAM17 ZCCHC24 TNXB ARHGAP25 SYCP2L LTA SOCS6 OFCC1 NFATC1 OPTC YWHAQ PCSK5 SLCO3A1 NUCKS1 THSD4 POTEA CACNA2D1 TCF7L2
PTPN13 COL26A1 RAI14 TMEM26 ZNF536 LRP1B GPC6 MCOLN2 SUFU SNTG2 EPC1 CDH13 PYGB LRP5 IAH1 SPRR2B ASAP2 STYK1 ULK4 RPA3 ITIH1 TTC7A ACTR1A FBN2 CPNE4
STYXL2 CARINH GRID2 SYN3 TRIB2 SLC68A1 GRIN2A PTPRD UNC5B MYEF2 ANKRD36B SCHIP1 MMS22L TTC27 PDK4 ASIC2 ACO1 MINDY4 ILDR2 FOXN3 NAV3 PDE9A SLC2A14 SCD5 VANGL1
SPRR2D GLIS3 RBFOX1 SPRR1B DNMT3B ROBO2 CUX2 HGSNAT CDH6 HLCS FOXP1 UBE2K PDE11A PHACTR2 ADGRD1 DAB1 DOCK2 MB MTHFD1 CDH11 ATXN1 MPPED2 OAS3 BMPR1B ERC2
ARHGAP24 HOOK3 CARM1 C19orf38 ABCA1 SLIT1 HLA-F-AS1 AGXT SMOC1 CDH2 SGCZ E2F1 GRM8 RBM18 ANLN CNTN6 FAM149A UBASH3A MAB21L4 PPARD MEIS2 CBFA2T2 CMIP C8orf34 FHIT
CABS1 SYT14 ARL15 EVA1C MCTP1 AKAP13 MSRA DDX39B NFKBIL1 RSRP1 CA10 TRPM3 DCST1 ADAMTSL1 CDH4 PLEKHM3 ADAMTSL3 TIMP2 MICAL2 FLNB CEP112 MIR99AHG LOC645177 CHST3 SPAG16
METTL24 PAX5 FAM124B NAV2 CDH8 CISD1 NOX4 DOCK5 UTS2B NCAM1 SGK1 PCMTD1 MARCHF1 ANKRD6 RSPH1 RASL10B ZMYND11 LNX2 TTLL6 LPCAT1 STOX2 ACOXL NPAS3 PHACTR3 GUCY1A2
DCC TESMIN SMOC2 CUX1 CD163 TOP3B MAML2 LUZP1 UNC5C PCAT4 CASQ2 CCDC63 ADAMTS9-AS2 CDH23 DYM CALCR GRIP1 HMCN2 HAPLN1 ZNF664-RFLNA ADCY8 CD276 ARNT2 PATJ PRDM15
TBC1D9 TTC28-AS1 PLOD1 ANGPTL4 PLCG2 GJB2 SLC13A1 MACROD2 SEMA5A BCAS1 SDK1 TAFA5 XIRP2 MYL2 NLGN1 HDAC4 ZNF784 CTNND2 LHFPL2 LOC728755 GAL SULT1B1 PTGFR ROR1 FSTL4
CMTR1 CDKAL1 PLEKHD1 ANKS1B IPMK MTUS1 ADAMTS6 NRIP1 HSD17B12 IP6K3 MEGF11 TAB2 EXT1 CRADD CRACR2A ABI3BP TMEM132D RNF182 HSD17B14 PRR5 ZNF83 ATP8A1 MTHFS NXPE1 NLRP1
DLG2 KCNMA1 LOC646762 PLXNA2 MTURN PDE8A CFAP77 SLC35F3 CNTN5 PRKCB GPR65 WWOX PLXNA4 FREM1 SORBS2 ELMO1 BACE2 CTNNA3 ARHGEF28 IRAG2 NFATC2 TMEM131L PDZRN3 AUH VWF
LDB2 IFT74 TSHZ2 SCCPDH MAGOH ST6GALNAC3 AIG1 MUSK LSM11 ROBO1 AOAH INSR CNTN1 GLT1D1 TSHR HTR1E NXPE4 MFN2 NCAM2 FRMD3 DIP2C WWP2 CFAP44 ITIH5 DGKB
CD200 DEFB125 MBP NALF1 MAD1L1 IL1RAP LINGO2 CACNA2D3 YES1 WNT3 EFL1 LOC643542

Link: http://jjwanglab.org/gwasdb/gwasdb2/gwasdb2/go_trait/HP:0001658
